Organism: Homo sapiens
Source: Enrichr library PhenGenI Association 2021
Set type: genes mapped to variants associated with a trait
Resource: https://www.ncbi.nlm.nih.gov/gap/phegeni

Genes (217):
ACKR1, ACKR2, ACOXL, ADAM19, ADORA3, ANKRD54, ATF5, ATOSA, ATP5MGP4, AUTS2, B3GALT5, BCL2L14, BMPR2, CA8, CADPS, CCDC148-AS1, CCND1, CCNJP2, CDC42BPA, CELF4, CFAP20DC-AS1, CIBAR1P2, CLDN1, CLDN16, COL24A1,
COX18, CRNDE, CSGALNACT2, CSMD1, CTLA4, CYCSP3, D21S2088E, DAOA-AS1, DCLK2, DCTD, DDX6P1, DELEC1, DGKH, DIPK1A, DOCK5, DUSP23, EIF3L, ELOCP19, ELOCP20, EVI5, EXOC7P1, EXTL2P1, F2R, F2RL1, FAM13C,
FARSBP1, FBXO3, FCRL6, FHIT, FLT3, FOXO3, GALNT1, GALNTL5, GLT1D1, GPAM, GPC6, GPR85, GRIK2, GSDMC, GTF2B, HABP2, HCG27, HIGD1C, HLA-B, HLA-C, HMGN2P13, HNRNPA1P4, HSP90AB2P, HTR5A, ICOS,
IFITM9P, IL4I1, ING2, INSIG1, INTS3, IRF8, IRX2, IRX3, IRX4-DT, ISCA1P3, ITGA4, KDM8, KIAA0825, KIF2B, KLHL29, LINC00474, LINC01088, LINC01160, LINC01550, LINC01565, LINC02877, LINC02914, LMO2, LNPK, LOC101928166,
LOC101929447, LOC102723436, LOC642484, LOC729950, LPAR3, LRP1B, LRRTM1, LRTM1, LSM4, LSMEM1, MAPK6P4, MARCHF1, MBNL1, MICALL1, MIR3686, MIR4295, MIR4432, MIR4437, MIR4534, MIR4751, MIR658, MIR6841, MIR7702, MRPL50P4, MSANTD2P1,
MTAP, MTARC1, MTND4P25, MTND5P17, MYADM, MYO16, NGF, NLRP12, NMBR, NPY, NRBF2P1, NTM, NUDT15P1, NUP62, ONECUT1, OR5V1, PAICS, PAIP2B, PAX5, PCAT5, PDZD2, PICK1, PKN2, PKN2-AS1, PLXDC2,
PMP2, PPARGC1A, PRDM1, PRKACB, PRKAG2-AS1, PTGR1, PTP4A1P1, R3HDM2P2, RALYL, RAP2B, RASGEF1A, RBFOX1, RBFOX2, RBPJ, RGS20, RGS4, RGS5, RNA5SP156, RNA5SP228, RNA5SP279, RNA5SP87, RNA5SP94, RNU6ATAC5P, RNY4P18, RPL10AP2,
RPL10AP3, RPL34-DT, RPL35P3, RPL36AP24, RPL39P13, RPL39P38, RPL5, RPL7P45, RPN1, RPS15AP30, RPS18P10, RPS3AP23, RPS6P15, RPS7P9, RPSAP34, RRAGC, RWDD4, SAMD13, SAMTOR, SH2D4B, SLC22A3, SMARCA2, SMIM20, SMOC2, SOX30,
SSX2IP, STXBP6, SUCNR1, TCF7L2, TESC-AS1, TGFBR3, THSD7B, TUBB6P1, TXNL1, UBBP1, UNC13C, USH2A, WASF5P, WDR82P2, WNT5A, XPO4, ZSCAN31

Gene list: Monocytes
